Organism: Gallus gallus
Source: Gene Ontology annotations
Aspect: biological process
Evidence codes: IEA electronic annotation

Genes annotated directly (1):
- SOX9 (SRY-box 9): involved in, IEA

Further genes annotated to more specific terms (6):
- SHH (sonic hedgehog)
- A0A8V0ZYL9
- NPPC (natriuretic peptide C)
- TSKU (tsukushi, small leucine rich proteoglycan)
- ATF2 (activating transcription factor 2)
- CTDSPL2 (CTD small phosphatase like 2)

GO term: chondrocyte differentiation involved in endochondral bone morphogenesis
The process in which a chondroblast acquires specialized structural and/or functional features of a chondrocyte that will contribute to the development of a bone. A chondrocyte is a polymorphic cell that forms cartilage.
Identifier: GO:0003413
Parent terms: is a chondrocyte differentiation; part of cartilage development involved in endochondral bone morphogenesis
Child terms with annotated genes: growth plate cartilage chondrocyte differentiation (7); chondrocyte development involved in endochondral bone morphogenesis (5)
